# ME3 (malic enzyme 3) (part 7 of 7)

Organism: Homo sapiens
Source: GTRD 20.06
Method: at least one ChIP-seq meta-cluster of the factor in the promoter, -1000 to +100 bp from the transcription start site

Bound genes, continued:
NIPSNAP3A, HFM1, CACNA2D3, CABP1, NCOA6, TREX1, PKD2L2, POLQ, TTC8, JCAD, EXOSC8, PDLIM7, ENSG00000245910, GOLGA4-AS1, NTN1, CLNS1A, MEIG1, STMN3, RASEF, BICDL2, LINC00881, LCMT1, ENPP5, SNHG32, NKX3-1,
ECHDC3, MRE11, KLHDC2, SLC14A2, LINC02321, AL137009.1, MAP3K9-DT, FAM222B, CNBD2, PDIA4, ENSG00000226465, WDFY2, ENSG00000223935, CPT1A, FAM216A, ENSG00000225264, NDST3, MYL6, CXorf58, GPRASP3, TMEM67, LBHD1, SGO2, UBXN2B, RRP1,
FXYD5, SLC30A6, GLT8D2, UBE2C, ELAVL1, NLGN2, MOXD1, CCDC78, ZDHHC15, KLF4, TSPAN4, COPRS, KIAA1143, TEAD4, MIR1258, ENSG00000235013, AC097358.2, ENSG00000224157, AP001269.4, ULBP2, SHD, ZNF160, PABPC1, EPB41L5, ENSG00000235586,
NECAP1, TARS3, GPX4, MTX3, MYBL1, NCKAP1, NFKBIA, GDF6, SAT1-DT, PRR15L, RPS24P4, STX4, MGA, LPGAT1-AS1, RAI2, UQCRFS1, NIBAN1, AC138811.1, TLE5, RELB, LINC01777, SLC35C1, TWF2-DT, GUCD1, SLC18A2-AS1,
COL8A1, ARPC2, UTP15, JAKMIP1, AATBC, POLR2J, PRR4, ENSG00000279988, LUZP2, ENSG00000176998, TANK, SPEG, ENSG00000230910, VASH2, ERMP1, SMARCA5, AC090503.2, CHCHD6, ZNF622, ENSG00000230832, NDUFS8, ZNF829, ENSG00000260101, PRMT3, SELENOOLP,
ETFA, EEF1A1, TCIRG1, WBP1, AREG, CAMKK2, AARS2, NDN, CNIH4, POLH, UBE4A, ENSG00000226025, RTN4RL1, EMILIN2, PAH, RPL41, ENSG00000261420, ZNF721, KLK4, ASAH1, TEX22, OS9, AC087260.1, PCAT7, DBNDD1,
ENSG00000224647, AL117379.1, ENSG00000267278, GALNT14, GALNS, ITM2B, ZNF232-AS1, PLEKHG5, TNPO2, ZNF697, F2RL1, ISY1-RAB43, MIR4500HG, LOC105374796, SLC5A1, MIA2-AS1, FSHB, PTP4A2, DPM1, PICALM, GPHN, MIR1184-1, ENSG00000249755, TENT4A, MMP16,
MCRIP1, ENSG00000261029, HACD1, EIF1AX, COL4A2, INIP, RNU6-92P, ASH2L, TIAM1-AS1, XPNPEP1, TMEM51-AS1, HRH3, DNAJC30, ENSG00000227953, RPS16, POLI, AC004053.1, ENSG00000273084, CCDC85C, GCLC, ENSG00000227038, LOC100419639, SLIT1, ABHD14A-ACY1, SEC24A,
SLC22A5, CEP250, DBNL, ARV1, ASCC1, ZNF398, TAT-AS1, NSMF, KCNQ1OT1, PKIA, MANEA, ENC1, RNU2-2, PPP4R4, SLC35B4, ENSG00000254692, BTK, CRLF1, VLDLR, ST3GAL2, NAPA, CRACR2B, ENSG00000213250, ENSG00000181227, AC106739.1,
SNTB2, HMOX2, ENSG00000260774, RPS27AP19, ENSG00000224418, GTF2IRD1, TSKU, ENSG00000227383, CENPA, ZIK1, ENSG00000267282, RRS1-DT, SNTG2, BBC3, POLR1B, ARHGEF28, PKD2, TDP2, DCAF10, SEMG1, LMNA, CWC22, AC080078.1, SCAND1, ENSG00000263648,
HTR7, BTBD18, FLJ38576, RNU6-151P, ZNF625, GRB14, ENSG00000279002, KLHL11, PPP1R10, TAF1B, ENSG00000116957, CILK1, RPL24, LOC105377329, EPCAM, DDHD1, CCNB3, KRTAP13-5P, SNORD42B, ENSG00000279539, C11orf98, ATP9B, IPO5, C1D, ENSG00000254791,
AC121338.2, CNTNAP5-DT, YPEL3-DT, TRMT10C, RMP64, RUNDC3B, SQLE, EIF4G3, SDF4, AP3S2, PITPNA-AS1, CALCB, PPM1B, PRECSIT, ANKRD13A, PYM1, TSC22D3, HARS1, AC006026.3, TMEM192, ENSG00000217897, RNF19B, SUGP2, NAGLU, NFE2L1-DT,
MYH9-DT, ASPNAT, SSU72-AS1, FAM174C, FAM161A, NMNAT1, PIK3IP1, GRN, ENSG00000237170, LGALSL, GDF15, LRFN2, ALG12, PMAIP1, RDH13, GNA14, AC073263.2, HNRNPLL, CCZ1P1, MRFAP1L2, LYPD6B, TP53I11, FZD6, DAD1, FXN,
RBPJ, ENSG00000268186, BFAR, LINC02851, SLC38A6, AC008703.1, ENSG00000237298, CDIN1, WDR35-DT, ENSG00000250195, SATB2-AS1, CHCHD7, SSR3, TMEM9B, SNHG12, BLOC1S5-TXNDC5, ADCY3, ENSG00000225416, NPHP3-ACAD11, CCDC87, ERCC6, GALK1, MIB2, AHI1, ABHD11,
AC133550.3, GRPEL2, ENSG00000236474, MEF2C, SPINK5, AC026471.1, ADGRA3, SCNN1B, UBOX5, AC099811.5, NCAM2, PYCR1, CTB-30L5.1, ENSG00000064489, ANKZF1, RAPGEF3, FAM131A, RARS1, LRRC57, TPI1P2, CD63, RBM34, TMEM208, CLIP2, CIAPIN1,
PTCH1, DCP2, SAMD14, PACS2, OPA1, OTULIN, BCOR, AP1S1, BBS7, MIR3926-1, THTPA, LINC02328, DHX40, ENSG00000265888, TRAPPC9, ENSG00000249332, LAMTOR5, STX19, COMMD3-BMI1, RRBP1, EEFSEC, PNLIPRP3, ENSG00000214106, MAPK1IP1L, ZNF454,
SNORD13, MT1X, PITPNM3, POLG, CIMAP1B, ST6GALNAC5, SH3GL2, RPS2, SDAD1, RALGAPA2, ENSG00000265451, SNAPC2, FAM111A, MBD3L1, ENSG00000282827, LNPK, LINC01465, ARPP19, PCLAF, ATXN1L, TMEM69, USP5, MIR3622B, NSUN4, ENSG00000257355,
TNFRSF10B-AS1, AL359232.1, ENSG00000279691, AASS, ELF4, BZW2, REEP4, ABCD3, AL162412.1, MEX3C, ATP5MJ, ENSG00000260338, TMEM39A, AC016027.1, MNS1, ENSG00000226819, ENSG00000279262, ENSG00000282840, AC105020.6, ENSG00000214826, DVL3, ENSG00000279221, FSIP2, ENSG00000235910, TBC1D24,
MED13, RASA2, ARPC3, PEX10, ARHGEF39, AP000777.2, ENSG00000273658, BRD8, CLEC16A, MIR6715A, BASP1, ANKRD13B, LARP7, AKAP10, BMPER, LOC100505774, ZNF213-AS1, ZNF263, EPHA10, LOC124904242, MIR4428, CDHR2, LENG8, LRIF1, HLA-F-AS1,
ENSG00000222604, ANKRD27, AC010997.5, ENSG00000256044, DOCK4, ZNF324B, TMEM134, TICRR, ENSG00000203497, ENSG00000278887, ZNF140, SH3RF3, INPP5B, TTL, RNU7-65P, KRT10, ORMDL1, PRDM9, CTC1, PARP11, SCAMP1, BACH1-IT1, PSTPIP2, PCDH20, LRRFIP1,
GTF3C1, AL442638.1, LOC105372435, ENSG00000276805, TMEM126A, HAGH, RPUSD2, PDCL, PARVA, PYGO1, AL132642.1, DPP4, MAP1B, PPP1R1A, CEP83-DT, ZBTB37, QRSL1, ARL8A, GPR108, EFNA2, COL12A1, TMEM63B, ENSG00000269026, SNORD73B, DISC1,
CENPS-CORT, ACSF2, ENSG00000260000, RBBP6, ENSG00000196605, ADAM10, ENSG00000177337, CKAP2, LIMCH1, ZNF507, INTS6, MIR762HG, FKBP3, HERPUD2, ENSG00000279631, STAT6, TAF8, MACROD2, SYNPO2, DNAAF1, BCAR3, DMP1-AS1, NT5C3B, CDC50A, GAS5,
DDX39B-AS1, ENSG00000216378, LOC124900192, PCNP, AC092468.1, CHRAC1, PPP1R35, TBC1D8, ZBTB45, PNPLA3, WDR24, CRK, MAP2K6, NT5DC1, TRAM2, BLZF1, ENSG00000279259, ITPR3, WDR43, RN7SL521P, RHCE, ALDH1B1, SPCS2, AC010271.2, FAM86C1P,
ACSL6, FAM86C2P, TAF10, AC092143.2, TSEN2, GOPC, ENO1-AS1, SDCBP2-AS1, CLDN4, ENSG00000269590, LOC100996660, BTG2, ELMO3, BCL2L14, ZNF264, AL445645.1, ALDH3B2, SLC16A14, HTD2, POU3F1, AC078850.2, XTBD1, ZNF778, VWA2, PRKCE,
EP400, TBL1X, SNORA78, PDGFB, USP28, NR4A1, POLR1E, AC113391.2, SSR4, ZNF292, FOXO3, MYCL, AL034428.1, EXOSC9, AKT3, NXPE3, KRABD3, SERF2, NDUFS6, H2AC7, GCNT1, SCCPDH, SNRNP70, ZBTB43, AC087393.2,
AF067845.5, LARP1B, GPR176-DT, SS18L1, TBC1D20, AC007834.1, MAFB, NME3, SSH1, ENSG00000231150, DSTYK, ZMPSTE24, DEPDC1B, DNM3, BCRP8, ENSG00000235967, RGMB, CMIP, VPS25, ZMYM5, ADPRS, RCC1L, G3BP1, PPP3CA-DT, ENSG00000256128,
AC087388.1, ARHGEF10, LINC02518, RBM14, KDM6B, MVD, TGIF2, AC087623.2, ENSG00000259349, URI1, TOMM6, CCNE2, ENSG00000237021, ENSG00000280187, NUP214, PTCD1, ZNF432, SEPHS1, KRT2, PPP1R9A, COMMD4, IL13RA1, AC011468.5, PCCA, GBF1,
PHACTR2, MATCAP2, FBXO10, KIFBP, IQSEC2, SCN1B, RNU6-1236P, PUF60, ENSG00000255198, MIR3153, ENSG00000243675, USP8, RN7SL181P, ZNF670-ZNF695, TMEM198B, SLC68A2P, ENSG00000267618, MYT1L, ZNF761, NUCB2, ENSG00000225549, UBA1, THSD1, LDOC1, GNG5,
TRAPPC2, MAPKAPK5, TUBB4B, HJURP, MBIP, RPL13P5, ADAM19, ZNHIT3, MED11, ABL2, PRAG1, CASKIN2, ENSG00000256725, RORB, SLC9C2, BHLHE22-AS1, DMAC2L, TDRD12, MIR3185, CYLD, EGLN2, FGF18, PCGF2, ZNF394, AC099521.1,
RNU6-89P, BOLA1, GDAP2, CHMP5, AC074050.2, ATP5F1C, RN7SL160P, KAT2A, SMIM31, AVEN, FHIP1B, RPP21, NPTN, KIF14, ENSG00000272869, ENSG00000230212, TATDN1, MIR3936HG, ZWINT, C8orf82, ENSG00000231711, BTBD8, AC099524.1, TUFM, EIF4E1B,
THEM6, AL390254.1, ENSG00000260219, ROR2, ENSG00000261595, DGAT2-DT, PUS7L, MCUR1, TSKU-AS1, COL4A3, HSP90B1, EXOSC10, MRPL16, HNRNPUL1, NAA15, ANXA2R, PRKCZ, IQCC, GREB1L-DT, HOXA1, STX5-DT, SRPK2, GRIN3B, LRRC61, ZNF839,
ATP6V1F, PIN1-DT, LINC01275, AC025271.3, SCNN1D, FOLR2, TSPAN19, PAXIP1, EPM2A-DT, KCNAB1, SAMD4B, HDLBP, INCA1, ENSG00000204055, COMMD1, TIGD7, MTBP, DONSON, PCYOX1L, ENSG00000261727, PRRX1, TIMM17B, TMEM18, AC006213.2, TMEM108,
CERK, DALRD3, AL450344.3, AC098850.2, TNIP2, ZSCAN5A, TSNAX-DISC1, SERTAD1, MAGT1, ITGA2, ZNF793, AC019209.3, CDC37L1, LERFS, ENSG00000277542, NAGPA-AS1, ENSG00000257921, ANKHD1, CEP55, ENSG00000235790, PTPRR, RANBP6, ENSG00000255439, TMEM201, RBM25,
ATP8B1, LRRIQ3, SV2C, MINDY2-DT, SRCIN1, DEMA1, SNX7, DNAJC1, NPR3, TAP1, OGDHL, ENSG00000272645, PABPN1, TDH-AS1, LCOR, DNAH6, ZNF790-AS1, RHOT1, PPM1K-DT, ENSG00000188223, TPP1, TROAP, ZNF467, TSPYL4, LIN54,
CEP41, ENSG00000258790, SLC9A6, AP002893.1, RPS4Y1, NXT2, LOC124905176, AFF1, ENSG00000224086, GRIP1, ENSG00000234076, PDPR2P, PTK2, ENSG00000270024, TP53, BIVM, AL662791.1, FARS2, SLC38A1, TRIP12, ENSG00000260641, FRMD3, ENSG00000272853, FOXB2, KCTD11,
VNN2, CACTIN, CFAP45, TSPAN10, ISM1, IKBKG, HMGB1P50, DNTTIP1, CFAP58-DT, LRP4-AS1, TCF7L2, PACRG, KCNF1, RND3, ZBED5-AS1, SSBP1, CUZD1, PHF23, LMNB1, MT-TP, HLA-B, KDF1, H3C6, ZNF836, ZNF425,
NISCH, ERCC8, ENSG00000184068, ENSG00000253801, ZBTB25, PELI2, YAP1, KAZALD1-DT, NAA20, PRORP, BPGM, PACSIN1, AC026202.2, PLPP1, ORC4, NWD1, TERF1, KRT72, INSYN2A, ENSG00000179082, SNX6, TGFB1, ENSG00000273571, SP110, SSR2,
HDHD2, PTPRD, RPS11, ENSG00000272931, IGF2, ENSG00000272250, RN7SKP12, ARL2, ENSG00000260233, SLC30A5, ARCN1, KCNAB2, LGALS8, PPP2R2C, RAVER2, STK35, CCDC82, RNA5SP277, ZNF24, ZBTB42, PTPRH, SPC25, PLPBP, GGCT, LDHB,
CFAP221, MIR4256, CENATAC, CXXC1, RPL19, ZNF215, TAB1, AC005618.1, ERCC1, THRA, MKLN1-AS, PAN3, TMTC2, PDXP-DT, INAFM1, NAB2, ECPAS, EYA2, ST8SIA2, POLR2F, UBL4A, LRP5L, BDP1, CKAP5, AC006538.3,
ENSG00000283590, SHISA6, PDP2, PPID, CCDC74A, SUV39H2, HDAC9, ENSG00000224897, ATF7-NPFF, FRG1JP, PHRF1, EML6, ST8SIA1, VWA8-AS1, PREB, SNX16, ZCRB1, RAB3B, HOXD8, ZNF22-AS1, SLC20A1, ADAMTSL3, UBA52, SEC24D, ZNF222,
RPL23AP79, HOXB6, MIR5684, ENSG00000225981, BST1, PXDC1, SLC25A33, TM4SF1-AS1, FGL2, MPIG6B, F2, ENSG00000223473, MIR3188, GPR153, DRC9, MBNL3, DDX42, RN7SKP175, ENSG00000234663, LOC105374041, TBC1D12, ACP3, RAB3GAP2, ENSG00000279357, ADD1,
NOL9, CATSPERQ, ENSG00000259354, MIR6833, RALB, ENSG00000213606, ENSG00000273249, ACTR6, CHD7, RNF4, ARHGAP44, NEURL4, CHTF8, CCBE1, CIB1, LRRC78P, C17orf114, RCN3, CHN1, AC093152.1, ELMOD2, ZNF687, MYO5C, SEPTIN4-AS1, SEC16A,
ENSG00000224856, SLEAR, DCAF8, GEM, RMND5B, MAP1A, FLOT1, GREB1, SERINC1, ERP27, SAT2, AC004156.1, RAB12, ENSG00000271495, RSAD2, ENTR1, RHEB, ENSG00000261635, TMEM86A, MTURN, EIF3G, AC093523.1, JPT1, EMC9, ENSG00000260159,
ZNF473-AS1, SERTAD2, MACROH2A1, RCC2, AC108134.2, FGFR4, ENSG00000255958, HTR5A, RUBCNL, ALKBH1, RWDD4, RN7SKP220, AC239799.1, PANK4, NLRP1, SRSF1, EMG1, MAMLD1, ENSG00000151611, GMPR2, GANAB, SNORA80D, ENSG00000243300, SGSM2, RLF,
ENSG00000280916, ENSG00000264834, CSGALNACT1, RBM43, CLK2, DLGAP5, ENSG00000250200, LINC00877, HELQ, KRCC1, SLU7, XXYLT1, TNFAIP2, ENSG00000152926, CDH26, HDGFL3, RSPH4A, PRELID1, CCDC183, AIP, GAD2, PRICKLE4, CKAP2-DT, OGDH, REXO5,
MIR5702, LHX6, CKLF-CMTM1, MAD1L1, CLMB, NUDT4, AL031848.2, FBXO48, ZSCAN32, ENSG00000232352, EMP3, AC007496.1, PITPNB, SLC39A2, CEP128, AC107373.2, SLC33A2, EEF1A1P36, ENSG00000258539, RPRD1A, ZNF408, POLM, CARNS1, NCAPG, CA12,
ADTRP, TRBV30, SNUPN, BUD31, ABRACL, ARSJ, GPX8, ENSG00000224505, DYRK3, ENSG00000159247, EPHA6, NSMCE1-DT, VMA12, NDUFA9, GFI1, ZEB2, KIF12, TBKBP1, A1BG, ZNF529-AS1, KHDC1-AS1, SLC25A35, WNT5A-AS1, MIR3189, LOC101929536,
LINC01431, ZCCHC2, CPEB1-AS1, ZNF550, KBTBD7, RNF32, GYG2P1, MMP17, PRPF39-DT, LOC102723878, TMBIM6, GCAT, AC007663.4, DCLK2, DUXAP1, IL6ST-DT, GRHL3, ATP5MF, CAMK2B, AC246680.1, MAFK, CTBP1, MGST2, ENSG00000217801, PER1,
DBN1, C21orf91, CYP2E1, SOS2, ENSG00000229016, RPS6KL1, CFAP68, AC021549.1, HBS1L, SEMA5A, MAP2K5-DT, TNFSF13, USP31, TTLL12, PIGW, SOX9-AS1, LNCMB1, RBX1, SLC44A2, PBK, STARD6, TTC23L-AS1, DHRS4, ENSG00000255966, BORCS7,
PDXP, ADAT2, DNAAF19, APBA3, STAT5B, ENSG00000247324, RSPH3, ZIC4, CFAP96, USP43, ENSG00000221990, TIFA, ZNF234, MYO1B, PRDM10, CAMK2N2, HGSNAT, GHDC, BSCL2, MID1IP1, IPO8, SMCHD1, TRAPPC3, LRCH4, SYNGR1,
THUMPD3, IER2, MORN5, AC145285.6, SLIRP-OT1, RASAL1, CLDND2, LINC02475, SNORD104, SCN3B, MIR548AW, UBE2E2-DT, SPATA20, NOVA1-DT, PURPL, DDX20, LOC124902076, BEST2, MIR5188, ENSG00000186369, ZNF280D, ZNF462, CLPB, ENSG00000267395, SLC22A15,
HCFC2, SOCS2, CNTN5, EDEM2, ZNF627, MPDZ, KLHL38, NCOA2, IL11RA, RPL21P42, LIAT1, DNAJC7, ENTPD7, NAGPA, AMER3, SWI5, RN7SL346P, TMEM74B, ENSG00000279621, DHRS11, RAP1GAP2-AS1, ANXA9, CCDC59, ZNF134, HM13,
HLA-DOB, SNORA9, MCM3AP, PHF21A, TEX54, ZKSCAN4, PSMG4, AC009126.1, AC009303.3, HMGCLL1, ITGB7, ZNF182, PAWRP1, TMEM245, CCKBR, NT5C2, NCOA7, WT1-AS, CYB561A3, RFPL2, ACSS3, ABHD8, SLCO5A1-AS1, CISTR, ENSG00000269107,
CIMIP6, FAM169BP, ENSG00000229212, MYH10, TPBG, ENSG00000280186, TLCD5, WDR46, SELENOH, CDC5L, KCNIP1, RPS19BP1, CEMIP2, SASS6, VMA21, ENSG00000213279, COQ6, CHRNA5, AL139023.1, SPECC1L, XPNPEP3, OLFML2B, SWSAP1, KIAA1614, PLRG1,
MAMDC2, ATP5MC2, PPOX, FANK1, IFI16, ABAT, LRRC42, AL157937.1, PPP6R3, SHLD3, SLC15A2, ENSG00000223475, FOSL2-AS1, EMX1, SBNO1-AS1, USP49, NDRG3, NCOR1, AMPD3, ENSG00000242154, TAPT1, ENSG00000154874, MRPL37, RFX5, ENSG00000272657,
RAB28, CHD1L, EP400P1, MT-TT, AC079313.2, NKX2-1, ZNF383, ENSG00000255563, AC079447.1, SPHK1, HDX, CFL1, SPTLC3, IL1RAP, ARL6IP5, ZNF589, MOB3C, BIN1, AC244517.11, COX5A, METTL4, ENSG00000262294, RPL7L1, MT-TI, NTF3,
TSPAN1, ESYT1, NOD1, ABHD13, ALOX5, GCC1, LTO1, HEMK2, PLPP4, RARG, EMP2, CSTF2T, IFT172, DPH7, FOXP2, HPCAL4, SPMAP2L, PIK3AP1, ENSG00000232073, PPIAP17, DVL2, REPIN1, NINL, KIF1C, DYNC1I2,
CTBP1-DT, ROGDI, GRM2, SLC16A1, RELL2, ZBTB11-AS1, KLK10, XRCC5, Z99572.1, ARL6IP4, UBE2Q2P2, GSTO1, MED17, COA5, AC009093.2, DTX3, ANKIB1, ADAMTSL5, WAS, DAP-DT, THRAP3, MSL2, ENSG00000272822, CFAP107, AL353801.3,
PSMB6, AGBL4, WDTC1, ZNF529, PPT1, LINC00659, TTC23, PGAP3, ZNF397, YTHDC1, CYSRT1, NEDD9, CCDC25, AC078802.1, NRL, ELOB, AP001652.1, SKIC2, LOC124901990, IGHV3-65, SENP7, ENSG00000280893, KCNA2, AL355075.4, PFKP,
BRIP1, SMURF1, QDPR, TMPRSS13, RGS19, C20orf96, MYO6, VPS13A, C11orf97, EOLA1-DT, SNX5, BAHCC1, RPL8, ANKRD34B, MIR4258, ANKLE2, ASTL, RNF224, PEX13, REXO4, NKD1, TPGS1, NSRP1, HIP1R, AFG3L2,
AC097641.2, NKAIN4, RAB11FIP1, RPL32P30, SELENOS, LOC101927822, MIOS, KCNV1, PLD3, TCF12, ANKRD36, AMZ2, ZER1, SPCS3-AS1, FAM13B, SLC25A37, ORAI2, ORC1, CZIB-DT, ADRA2A, SNHG15, NUP188, B4GALT1-AS1, RHPN1, FAAP24,
C2orf68, AC018730.1, ARL14EP, WDR54, LMAN1, THAP9-AS1, ENSG00000267416, SUCLA2-AS1, TTC14-DT, ENSG00000279140, DNAJC16, ENSG00000253266, FBXO46, TXN, DOCK3, LOC101927993, PERM1, SMO, CSE1L-DT, ZNF638, CAV2, PRIM1, ZNF674-AS1, PTPRB, RAB35-AS1,
TIMELESS, UBE2N, FAM149A, VPS4B, TCEAL9, AHI1-DT, TYW5, ZNF426, PPT2-EGFL8, RNU5A-8P, PNO1, IFT54, MOB3B, ZNF280B, GNAQ, ENSG00000204709, ZNF644, LOC100507250, CRIP2, HSF2BP, SYVN1, ZNF845, WDR87, GRIN2C, GMDS-DT,
RSL1D1, KCTD9, GDAP1, PYGL, LOC101927377, PPIF, TOX2, PIGF, COX10, KPNA5, MRPS10, MYO1D, TWSG1, INSIG2, ASXL3, HSPBP1, MTFMT, ZBTB8A, DRD1, RNU6-438P, KIRREL3-AS3, MED25, RNF111, DNAJB6, CEP85L,
PLOD3, DNAJC13, FYRD1, HAUS4, AC003991.1, RNVU1-22, ZNF250, ASCC3, ENSG00000259863, TATDN2, AL391262.1, HSP90AB1, AC068831.6, UGT3A2, COX8A, BARX2, CEP63, AL162311.3, AL133346.1, N4BP3, RAB8B, FAF1, WBP2, SLC41A3, TRERF1,
CHCHD1, SYAP1, DOC2A, AFG2A, PROM2, AC137590.2, TRIM11, AL359397.1, SMDT1, TOP2A, DICER1-AS1, CLBA1, TRIM38, ENSG00000228801, MMD, CRELD1, PISD, COX6C, AIMP1, ENSG00000259602, CGB7, ZDHHC11, AC005972.3, PRPSAP1, NALCN,
ENSG00000272694, DZIP1L, ENTREP2, ENSG00000239899, UBE2S, ZNF10, MINDY2, BCAS4, MXI1, ABHD17B, LENG8-AS1, EFCAB6-DT, GLG1, PREPL, SQSTM1, DNAH5, CYP2R1, TRMT44, C8G, FAIM, SCOC, ENSG00000271991, ANKS1B, ZNF652, POF1B,
CSNK2A1, ENSG00000268510, AL591770.1, JKAMP, REEP6, SLC40A1, TARS1, HEXB, ENSG00000257052, RAB3IP-DT, NAF1, QPCTL, RAET1G, APOBEC3B, KIF4A, LINC00921, NOP56, RN7SL418P, RAB14, POLD2, PRKCH-AS1, CARD16, MYL12B, SUDS3, PRKAA2,
ENSG00000248668, STK4-DT, ENSG00000272933, TLE3, TSHR, ZNF581, MYO9B, MFN1, GNAO1, TUBGCP6, RNASET2, RPS27, LRP3, PAN2, HPS5, SIDT1, ATOX1, RPS6, ENSG00000275693, SREBF1, ZNF106, PPP6R2, C11orf68, ATAT1, HMGB2,
ENSG00000225880, KCNN3, CSNK1E, TRAF4, AC025287.2, ISCA2, TPR, RAP1A, NIM1K, UFL1, RCAN3, CHGB, CAP2, ENSG00000237499, C1R, TOR2A, ENSG00000276229, AC242426.2, SLC17A5, TVP23C, SYCE3, ENSG00000271857, PNN, AC026202.3, LOC101927769,
CFAP90, RPA2, FBRSL1, HTT-AS, PFAS, CCDC192, CCDC148, ESRRA, ENSG00000273796, LINC01968, MIR4482, FNDC3B, PRR29, ENSG00000180385, ALG2, ZNF654, H2BC4, RAP2C, ASPSCR1, PIK3R1, FBXW2, POMGNT2, AL512625.2, ENSG00000279605, CFAP65,
C1orf198, EGF, PCSK2, SKIL, ENSG00000250529, CDT1, TMBIM1, MRNIP, OSGIN1, FUS, SPRY1, IMMT, AL031432.3, KIF3B, APOLD1, TOX3, SNHG31, PLA2G7, AC005972.1, CDKN2A, ENSG00000280229, ATP6V0B, SI, NOP53, ZNF254,
AC106028.5, RPS6KC1, METTL14-DT, TASOR, KLHL26, MIR4429, HDHD3, H2BC18, PCDHGA10, P2RY13, ENSG00000235214, LINC03051, RNF114, CHIC2, UBR7, SNTA1, PARG, AMBRA1, CHM, TLCD2, DACH2, UMPS, ZNF320, ENSG00000245112, TUBGCP5,
AC022509.4, ANKRD2, ENSG00000280269, ENSG00000184012, TMX3, ERVK3-1, SLC61A1, FBXO9, AC124784.1, GATB, TOR1B, ACTR5, FAM21EP, IDH2, BTG1, PRKAR2A, SLC44A3-AS1, NIPA1, LAD1, ATP6V1A, CSRP1, DGKA, AC011731.1, DPH5, ELK2AP,
PTPN4, PAK1IP1, KCNG1, LPAR6, RAG1, MRS2, LRRCC1, TIMM22, RAB6A, USP34, DNAI1, TCEA3, ENSG00000226863, LINC01315, AGPAT3, LRFN3, CYP46A1, AC104984.2, SEC23A, GPD2, P2RX5-TAX1BP3, FOXN3-AS1, CELSR1, KRTCAP2, ZMYND12,
BIRC7, LINC00471, OBI1, RAB2B, DSG2, CDC6, HPS3, TAX1BP3, GINS1, ENSG00000253133, MIR3684, SV2B, FBXL12, CNOT6L, ENSG00000253086, TBC1D2, ENSG00000225506, AP001266.1, RSPH14, GOLGA5, ENSG00000256566, AC132872.3, ENSG00000240050, SLC38A4-AS1, MIS18A,
AC106858.1, DMGDH, WDCP, RAE1, AP1B1, ENSG00000280607, MAOA, ZNF500, UBXN4, NR1H3, LOC105372126, BCORL1, ATP5F1D, CFAP251, ENSG00000223401, CNPY4, SNORA3A, AC007601.2, HOXC10, MRPL35, EBP, UBE3A, GLIPR2, ZDHHC21, SNORA51,
CHRNA2, ZNF892, UQCC3, C1QBP, ENSG00000283549, CIMIP5, SURF1, NRN1, ENSG00000228238, BAG6, MCM2, CHFR, BMP8B, TYSND1, ENSG00000269533, WDR83, C1GALT1C1, RB1, SPRYD4, CNTN1, BCL11B, FDX1, PIGS, ENSG00000205361, KIZ,
FYCO1, ACOT7, YAE1-DT, MTFR2, PHF2, LSM14A, RBM27, EHD4, PNPT1, HADHB, ENSG00000267396, NEURL1B, ZNF217, PNPLA7, SIK2, TEX30, WDR26, CEP350, MGLL, CA1, ZNF672, AL451085.1, ZNF239, BICRA, MID2,
NDFIP2, KCNT1, BAG2, ARID5B, SHOX2, LINC00339, RPS10P8, DTWD2, ABCA5, ZNF132, ENSG00000274760, CFAP206, SLC31A2, LOC107984643, MRPS33, CACNA1D, ROPN1, NUP93, STIM1-AS1, RFX4, ENO1, MIR6715B, PRPF31, LRRC28, ZBTB41,
ANKRD44, TMTC4, ENSG00000203616, ENSG00000133961, SPOPL, YWHAQ, PTK7, RORC, NOM1, SLC30A4, MPV17L, GPATCH1, AL360270.3, MIR4999, NCOA1, TP53BP2, MOB4, KCNC4-DT, RNU2-63P, BTBD19, GRID1, HSDL2, DUX4L17, ZNF202, ARMCX4,
TSPAN33, PIP4K2C, KIAA0040, DOCK10, PLK4, ARHGAP40, ENSG00000231468, RPLP2, DHX15, GPR158-AS1, DRC4, ZCCHC9, HIGD1AP13, MOB1B, ENSG00000224467, FMO5, ENSG00000262587, RABIF, TRUB2, TRIT1, FLRT3, PSMB10, ENSG00000267322, MIR210HG, ARMC3,
SLC30A3, FHIP2A, LOC100129434, ENSG00000257820, ICE2, TWNK, CLDN23, FLJ13224, PRKCI, ANXA2R-AS1, ENSG00000238290, ZNF669, MT3, LONRF3, LPIN1, ZBTB24, DNM1L, CLSPN, ZNF584, ENSG00000258665, TTPA, ITGB5, NUTM2A-AS1, AC093879.2, ANKRD39,
SLC26A11, HIF1A-AS3, SH2B3, AC092117.1, SPINK2, RNF103, SNURF, PITRM1, ENSG00000255432, FAM87B, TAF1, CALML4, SAMD11, PRKAG2, DNAAF4-CCPG1, RMDN3, MECOM, SLC9A2, PNP, MS4A8, PBLD, TRPC4AP, HIP1, SUMO2, ZNF384,
PSMC1, VPS26C, ENSG00000258743, ZNF670, LIMK2, SMAGP, AC008734.2, ENSG00000250863, CEROX1, H2BC12, RRM2, ENSG00000249238, ZDHHC1P1, BNC2, PHF20L1, ZNF808, GPR85, YPEL2, TDH, AC064801.1, XIAP, H2BC5, DIS3L-AS1, BTG3, UTP18,
FOXM1, AL355075.3, ARHGAP32, GBA1LP, RPE65, FOXF2, ALK, TPPP, ZNF23, PMS2CL, YTHDF2, TIMM23B, MT-ND4, ZNF652-AS1, ZDHHC8, HNRNPR, DDX11, AL023881.1, H1-9P, LOC124902439, CNOT10, GBP5, MBTD1, SNORD36B, CSRNP2,
NFYA, NFE2L1, QTMAN, FLOT2, MIGA1, AC130343.2, GGN, LINC00662, NDUFA12, IRAK2, TDG, FBLN7, ZNF768, RHEBL1, RALGPS2, COPS6, GREM1, YTHDF3, HSPA5, AC020659.2, PPP1R2, CFAP99, ASF1A, ENSG00000256206, RPL13A,
LINC03015, LOC390332, EHHADH, DCTN6, ATP2B4, BTBD3, ENSG00000250349, BMPR1A, CCDC12, IFITM2, ENSG00000264545, NETO1, NKX3-2, ZNF429, ENSG00000223745, ARL13B, TLL1, ENSG00000273106, SLC25A15, CUL2, PSMB1, DBT, IGFBP3, TTC12-DT, TBC1D9,
AC073896.4, PSMC3, CPSF3, GOSR1, GULP1, RNY1P10, METRN, ZMAT3, PHACTR4, THADA, AL358472.3, PRPF4, TWF1, NDUFA8, ARHGAP26, GDI2, ARL15, FHL1P1, MRPL28, LOC124906712, TECPR1, ZNF525, UBALD1, DHRS4-AS1, SHISA9,
SENP3, VAMP1, PAQR8, PEX19, PGRMC1, ELOVL6, TOMM40L, CRHR1, MIR3651, RNU6-296P, TMEM127, ZNF426-DT, DPY19L3, FAM20B, ENSG00000255045, PIEZO1, ACAP3, TMEM51, ZNF438, TRAPPC4, AFG1L, PGM2, MANSC1, C6orf47, EP300,
ZNF567, ENSG00000214559, ENSG00000270111, LINC00836, ENSG00000255121, AC018926.2, ENSG00000244573, YEATS4, IARS2, CHORDC1, AC011363.1, ESR2, AC051619.7, EHMT2, RNU6-9, PCBP2, PARD6A, DYNC1LI1, SLC25A29, PTMA, SF1, SLC39A11, SMIM13, IKBKE, PRKAB1-AS1,
MARCHF9, ENSG00000253669, EXOSC2, ENSG00000280151, TUBB4A, PLEKHO2, LUC7L3, TPD52, CSTPP1, YPEL5, HOXD11, TMEM107, DMPK, ENSG00000283196, SHOC2, ENSG00000249846, EIF2B1, SLC13A4, MYO3B-AS1, LINC00685, TM9SF2, POP7, TRAPPC13, KLHL22, RNF43,
EBAG9, LGR4-AS1, HYDIN, UBLCP1, ZRSR2, GCNT2, ENSG00000226886, NOC2L, KCMF1, PMM1, TMSB15A, CAMSAP2, CYP19A1, THOC5, ENSG00000250600, CCL15, EFHB, SHC2, NAT10, UBE2Z, ELP4, CUEDC2, ETV6, AXIN1, ARHGEF38,
PDE9A, SNORD60, AC012442.2, CHCHD2, ENSG00000273015, OTUD1, TBX3, ENSG00000281501, KCNH3, TPM4, SLC7A5P1, PSD4, AC105219.2, SNX18, TFEB, ZNF544, SENP2, ENSG00000231154, ZNF658, ENSG00000264031, AC008937.1, COL9A2, BRF2, MAPK8, TXNDC15,
RDX, PGAP2, ENSG00000253445, COL19A1, ZNF354B, AC005288.1, RNPC3, ENSG00000259251, DPY19L2P3, ALG14, MAB21L3, TAPBP, ESPN, PDZD11, ENSG00000272438, LINC02055, TXNRD2, TM2D2, AC129492.2, SPIN4, TOLLIP-DT, THBS4, ENSG00000273025, ENSG00000226435, EPAS1,
SLX4IP, AL390718.1, ARMC1, ENSG00000269646, RIMS1, NOL4L, IDNK, MAN1C1, HTR2A, CYCS, LRRC14B, ROCK1P1, NCEH1, CNOT8, AL512380.2, CTNNA1, BUD13-DT, KTN1, ARAP2, FAR1, NUDT14, ZNF333, C1orf210, TCN2, ANKRD36B,
PIGN, TGM1, VMAC, PEX16, CNGA1, ATP6V1D, B4GALNT3, DDX47, FURIN, HOXB8, CTNNBIP1, ZNF765, HTRA2, HSPA1B, LRRC4C, SHMT2, ENSG00000216775, PTPRS, FGD4, TGFBR3L, UBE2V2, FAM227A, METTL1, REP15, SCAMP5,
ATP5IF1, MINPP1, ATG16L2, AOPEP, WIPI2, NBPF1, CWC27, HSPB2-C11orf52, NEIL3, SCUBE1, ARF6, GPR137B, SSBP2, NPR1, RNF170, WNT10B, ZSCAN2, WDSUB1, THOC3, PCED1B, ENSG00000233806, AGFG2, SAMM50, TRIM5, NAP1L2,
NUTM2B-AS1, HMCN1, ENSG00000256100, THEM4, RBM26, GOLGA3, RNF166, ENSG00000280303, ENSG00000264860, AC105105.4, GOT1, ADAMTS7, ALG6, AC087276.2, SARM1, AC008764.6, ABI1, SF3A2, TCEAL3, RAB34, PDE8A, CHRDL2, ENSG00000230287, PTGR2, FBXO38,
AL359711.2, RCOR1, MCMBP, MEF2A, CDK7, PDCD11, ENSG00000279218, SMIM29, MEX3A, AL139246.5, CTH, CDKN2B, ENDOD1, LINC00543, FBXO15, ENSG00000260874, PDLIM2, GIMAP2, KALRN, ADAM23, ADGRL4, ENSG00000272888, ATXN2-AS, FAM107A, ENSG00000267121,
ENSG00000227671, PCTP, SLC18B1, SPRY3, PDXDC1, SEC61G, APOL2, AP003419.2, DCLK1, GLRX5, RAD18, ENSG00000237166, CCDC88C-DT, PIP5K1A, PKHD1, RMP24, TNIP1, MAP7D1, LINC02432, ENSG00000229947, CYP39A1, ZNF724, XKR4-AS1, BBS10, RPL6P27,
PCDHB5, SLC25A20, SPSB3, LINC01503, AC010542.2, GNG7, GPC5, MTND6P18, DENND6A-DT, DENR, ARHGEF4-AS1, MIR194-1, DSEL, GLTC1, KPNB1-DT
